Organism: Homo sapiens
Source: DSigDB
Evidence: text mining of abstracts

Genes named with it (97):
- ABCA1 (ATP binding cassette subfamily A member 1): PMID 24043890, 24808369, 21072043, 22786773, 24929000, 20495066
- AFF1 (ALF transcription elongation factor 1): PMID 22490159, 20350423, 23716539, 24310817, 20571941, 23911702
- APOBEC3B (apolipoprotein B mRNA editing enzyme catalytic subunit 3B): PMID 21623761, 24788925, 22473011, 24552152, 20658474, 22692508
- ARSH (arylsulfatase family member H): PMID 23950177, 24264166, 23955590, 24907343, 21072043, 22349215
- ATN1 (atrophin 1): PMID 24453243, 20601600, 24598655, 21163528, 23740954
- AURKB (aurora kinase B): PMID 21552520, 20564080, 20449867, 23804807, 23269287, 23328683
- BCL2 (BCL2 apoptosis regulator): PMID 20176802, 22848207, 22275374, 20709941, 20861359, 20543113
- BCL2L1 (BCL2 like 1): PMID 24808369, 22384256, 20164468, 22231445, 20094798, 21224352
- BCR (BCR activator of RhoGEF and GTPase): PMID 20209168, 19466572, 20526938, 20189476, 20439542, 24417123
- BCRP3 (BCR pseudogene 3): PMID 21399995, 23612809, 19863682, 24385831, 24296270, 24455113
- BLNK (B cell linker): PMID 20591989, 24117821, 23005146, 22777522, 20101619, 21830207
- BTK (Bruton tyrosine kinase): PMID 24899507, 23378429, 24453243, 21622861, 23296407, 23296407
- CASP3 (caspase 3): PMID 23839948, 23428668, 24693884, 21105880, 21195056, 23233201
- CD19 (CD19 molecule): PMID 24472602, 20547865, 23226392, 23241880, 23630348, 24386360
- CD22 (CD22 molecule): PMID 23836061, 22930244, 23836650, 24790146, 21398610, 20495065
- CD34 (CD34 molecule): PMID 21399995, 24339928, 21072043, 23328683, 24598655, 20237505
- CD4 (CD4 molecule): PMID 21622866, 23524883, 22837484, 23372794, 23630363, 24156704
- CD40 (CD40 molecule): PMID 22301689, 21674065, 20098688, 22848207, 20709941, 19965640
- CD55 (CD55 molecule (Cromer blood group)): PMID 21783272, 22848677, 20357250, 23740954, 24841238
- CD79A (CD79a molecule): PMID 23861223, 20817869, 22102703, 22473011, 24327543, 23378931
- CD86 (CD86 molecule): PMID 23966626, 21233412, 20656924, 24890721, 21693761, 21339360
- CD8A (CD8 subunit alpha): PMID 20601600, 22837484, 23630363, 23940119, 24293009, 21428930
- CDKN2A (cyclin dependent kinase inhibitor 2A): PMID 23521501, 24566825, 22588930, 21387093, 20809251, 20809251
- CDR3 (Cerebellar degeneration-related autoantigen-3): PMID 23630353, 22140260, 20104489, 23536634, 24337376
- CDT1 (chromatin licensing and DNA replication factor 1): PMID 23098068, 23729583, 24156423, 22037714, 22037714, 23257429
- CNTNAP1 (contactin associated protein 1): PMID 21637474, 22300134, 25097530, 20703256, 23299156, 21523337
- COX8C (cytochrome c oxidase subunit 8C): PMID 22555432, 20659895, 22843432, 24899508, 23903556, 20924107
- CR1 (complement C3b/C4b receptor 1 (Knops blood group)): PMID 21783272, 24021574, 25015822, 21830207, 22848677
- DDR2 (discoidin domain receptor tyrosine kinase 2): PMID 23519513, 22057631, 22711887, 20554971, 20601600, 23171834
- DHRS9 (dehydrogenase/reductase 9): PMID 20104489, 21112035, 23865046, 24788925, 21518512, 20376583
- DNMT1 (DNA methyltransferase 1): PMID 23554309, 25079788, 23966626, 21908428, 24890721, 21693761
- EGFR (epidermal growth factor receptor): PMID 20720570, 23825635, 22647359, 22167334, 23936456, 24598782
- EPHB2 (EPH receptor B2): PMID 20207998, 23776171, 20720570, 24737107, 24876949, 23457006
- ERVW-1 (endogenous retrovirus group W member 1, envelope): PMID 23825311, 23524883, 23918977, 23940273, 23300456
- ETV6 (ETS variant transcription factor 6): PMID 22490159, 21414819, 22588930, 23171811, 20350423, 23716539
- EVPL (envoplakin): PMID 21637474, 23484682, 22300134, 22783572, 23950177, 25097530
- FCRL4 (Fc receptor like 4): PMID 21068405, 21633172, 21908428, 21908428, 22491254, 22028333
- FOXO1 (forkhead box O1): PMID 20449867, 24552152, 22966017, 24222917, 20709952, 24614150
- GCK (glucokinase): PMID 22995570, 21992499, 21992499, 22088567, 23085148, 20002667
- GFM1 (G elongation factor mitochondrial 1): PMID 21829325, 20705667, 23808664, 24218481, 24478069
- GINS1 (GINS complex subunit 1): PMID 21398610, 22945289, 22945289, 24070327, 22245431, 24691277
- GMPS (guanosine monophosphate synthase): PMID 20505276, 22490159, 21414819, 22588930, 20350423, 23716539
- HBB (hemoglobin subunit beta): PMID 23257431, 22370904, 20499211, 21416861, 23269583, 22739179
- HPD (4-hydroxyphenylpyruvate dioxygenase): PMID 20727598, 23180974, 23046933, 23865046, 21641753, 20300999
- IFNA1 (interferon alpha 1): PMID 24737107, 22024730, 22048770, 23863895, 22786773, 20014959
- IFNA17 (interferon alpha 17): PMID 22370904, 20657522, 20499211, 21618900, 19640586, 21416861
- IGH (immunoglobulin heavy locus): PMID 24965776, 24058175, 20335528, 23565274, 21957145, 20505276
- IGKV1-27 (immunoglobulin kappa variable 1-27): PMID 22155933, 23002441, 22102703, 24548411, 24534189
- IKZF1 (IKAROS family zinc finger 1): PMID 22997141, 23521501, 21792038, 21387093, 23815894, 23815894
- IL10 (interleukin 10): PMID 23918988, 21038464, 23378429, 19965640, 20335532, 21530328
- IL2 (interleukin 2): PMID 23841051, 22001396, 22024730, 22566888, 22028333
- IL25 (interleukin 25): PMID 20394077, 24442430, 22427643, 24014238, 21296339, 22566888
- IL27 (interleukin 27): PMID 21603634, 21603634, 22250081, 23947692, 24058589
- IL3 (interleukin 3): PMID 23926299, 20127673, 24473086, 21233313, 22566606, 22566606
- IL4 (interleukin 4): PMID 20483733, 24835393, 22848207, 23776171, 19923443, 23457006
- IL6 (interleukin 6): PMID 22094259, 20675594, 22566888, 24323356, 20823291, 20164468
- INPP5D (inositol polyphosphate-5-phosphatase D): PMID 20602434, 20602434, 21622861, 21791431, 22777911, 21503961
- INS (insulin): PMID 20208013, 21930964, 21622866, 22327079, 24706724, 24453243
- IRF6 (interferon regulatory factor 6): PMID 22003205, 23002441, 24244019, 22001396, 20208012, 24616478
- JAK2 (Janus kinase 2): PMID 23349688, 23926299, 22018274, 21393891, 22170483, 20560681
- KIT (KIT proto-oncogene, receptor tyrosine kinase): PMID 20038638, 19839938, 22020400, 21419933, 20666852, 21221851
- MAPK3 (mitogen-activated protein kinase 3): PMID 22593617, 21765022, 22025527, 23950177, 22728826, 23728778
- MMP9 (matrix metallopeptidase 9): PMID 21288887, 22989931, 22989931, 23180012, 23180012, 25020440
- MPO (myeloperoxidase): PMID 20963240, 23328683, 20666852, 22937382, 22747755, 24455113
- MRO (maestro): PMID 23861223, 20817869, 22102703, 23372794, 24327543, 23378931
- MYD88 (MYD88 innate immune signal transduction adaptor): PMID 20675594, 22102703, 22110133, 24327543, 23378931, 23665546
- NELFCD (negative elongation factor complex member C/D): PMID 20675594, 24323356, 24293009, 23039363, 24763671
- OPTN (optineurin): PMID 23817432, 23362305, 23171834, 20675576, 24812669, 24812669
- PAX5 (paired box 5): PMID 22593617, 21572028, 22692508, 23997984, 20013897, 20082691
- PGAP1 (post-GPI attachment to proteins inositol deacylase 1): PMID 22591383, 21765022, 21750986, 24856998, 21693761, 19854598
- PML (PML nuclear body scaffold): PMID 21399995, 21112035, 23612809, 19863682, 21378481, 24296270
- PRDM1 (PR/SET domain 1): PMID 22593617, 20208012, 22692508, 22984080, 23816303
- PRDX2 (peroxiredoxin 2): PMID 23362305, 24489640, 22025527, 21860597, 22837484, 22837484
- PRRT2 (proline rich transmembrane protein 2): PMID 22994860, 24152735, 23457006, 21750986, 20626033
- PRSS27 (serine protease 27): PMID 22018274, 20472827, 23863895, 21555228, 24378705, 24404189
- PTK2B (protein tyrosine kinase 2 beta): PMID 23642027, 25020440, 25020440, 22930469, 21503961, 23754751
- PTPRC (protein tyrosine phosphatase receptor type C): PMID 23226392, 23396948, 24872190, 19854598, 23911702, 23911702
- RAC1 (Rac family small GTPase 1): PMID 22767509, 24152735, 20962234, 20495066, 24406398
- RARA (retinoic acid receptor alpha): PMID 21399995, 21112035, 23612809, 21378481, 24296270, 21451111
- RASGRF1 (Ras protein specific guanine nucleotide releasing factor 1): PMID 24152735, 21779502, 21779502, 23997211, 23207522
- RUNX1 (RUNX family transcription factor 1): PMID 20682391, 21112035, 21487021, 23865046, 22588930, 23171811
- SH3PXD2A (SH3 and PX domains 2A): PMID 21157160, 22999459, 21654069, 20332472, 24072036, 23291497
- SRM (spermidine synthase): PMID 20113710, 23972970, 22468364, 20633993, 21046427, 19882277
- STXBP1 (syntaxin binding protein 1): PMID 22036054, 23328683, 20666852, 24856998, 20631486, 23049428
- SYK (spleen associated tyrosine kinase): PMID 24489640, 22025527, 24899508, 22728826, 21074890, 22966017
- TCF3 (transcription factor 3): PMID 22581853, 20564080, 21487021, 22490159, 21414819, 22588930
- TLR4 (toll like receptor 4): PMID 22001396, 22473011, 23728778, 20357250, 23338238, 22984080
- TLR7 (toll like receptor 7): PMID 24737107, 20809520, 25015835, 23804807, 21306913, 21562046
- TLR9 (toll like receptor 9): PMID 21038464, 23296704, 23109291, 23109291, 22084433, 20809520
- TNF (tumor necrosis factor): PMID 20675576, 24100449, 22232214, 24245956, 20554963, 23740954
- TNFRSF13C (TNF receptor superfamily member 13C): PMID 20861359, 24245956, 20554963, 20554963, 24058589
- TNFSF13B (TNF superfamily member 13b): PMID 20554971, 20554971, 21214407, 21214407, 21562046
- TP53 (tumor protein p53): PMID 21929543, 20505276, 22647731, 22678807, 22160020, 22945289
- TPM3 (tropomyosin 3): PMID 20376798, 22058195, 21157160, 21462140, 21288887, 21535879
- TRAF3 (TNF receptor associated factor 3): PMID 20633771, 21944569, 21157160, 21431633, 20500819, 23471097
- TSC1 (TSC complex subunit 1): PMID 23798998, 21168207, 23428668, 22110133, 20959494, 23383963
- YWHAG (tyrosine 3-monooxygenase/tryptophan 5-monooxygenase activation protein gamma): PMID 21362261, 22730657, 21712707, 23181381, 24378705, 24378705

Compound: beta-D-allopyranose
